ligand-gated cation channel activity (GO:0099094)
Caenorhabditis elegans, WormEnrichr library GO Molecular Function 2018

Set type: genes annotated to a Gene Ontology molecular function

Genes (19):
acr-12, acr-16, acr-2, acr-3, eat-2, exp-2, glr-1, glr-2, glr-7, irk-1, irk-2, irk-3, lev-1, mec-10, mec-4, nmr-1, unc-29, unc-38, unc-63
